High grade serous carcinoma
Homo sapiens, DisGeNET, all sources

UMLS: C3839280
Class: Neoplastic Process

Score 0.1 to 0.3 (3):
- BRCA1 (BRCA1 DNA repair associated)
- BRCA2 (BRCA2 DNA repair associated)
- TP53 (tumor protein p53)

Score below 0.1, mostly text-mined (115):
PAX8 BRAF CDKN2A CD274 H3P10 CCNE1 KRAS STMN1 MAD2L1 MXI1 PGR SOX2 PARP1 ALK RHOA ASNS ATM BTG1 CALB2 CHEK1 CNN1 CTNNB1 CTSL DNMT3A LPAR1
EDNRA EGFR ELAVL1 ESR1 FHIT FOXM1 FLNA GALNT2 GAPDH GATA3 GATA6 IDH1 IKBKB IL6 IL6R KRT5 LGALS1 LPA MDM2 MET MGMT OVGP1 PAX2 PDCD1 ENPP2
PIK3CA PIK3CB PIK3CD PIK3CG PLD1 PLD2 PPP2R1A SLC22A5 SOX9 STAT3 AURKA STK11 HNF1B TCF12 TOP2A KDM6A CRSA HMGA2 SRPX DLK1 APLN NAPSA CRISP3 PIAS3 AGR2
SPINT2 ADRM1 CHEK2 GALNT6 SMG1 GALNT9 FOXP3 GMNN NDUFA13 LEF1 RSF1 DPP8 STEAP3 IMP3 ELAPOR1 PDLIM2 GATM BHLHE41 GALNT14 NANOG PPP1R2C NECTIN4 CDT1 HMCN1 HAVCR2
DPP9 MUC16 NACC1 ARAP1 CTCFL CPNE8 AGR3 MIRLET7B MIR132 MIR29A MIR31 MIR342 MIR449A MIR510 MIR483
